Curated Gene Ontology annotations of one organism
Evidence codes: IDA direct assay; IPI physical interaction

dUMP biosynthetic process (biological process, GO:0006226)
- pol (Pol polyprotein): involved in, IDA PMID:11257499

dUTP catabolic process (biological process, GO:0046081)
- pol: involved in, IDA PMID:11257499

UTP binding (molecular function, GO:0002134)
- pol: enables, IDA PMID:11257499

dUTP diphosphatase activity (molecular function, GO:0004170)
- pol: enables, IDA PMID:11257499

magnesium ion binding (molecular function, GO:0000287)
- pol: enables, IDA PMID:11257499

protein binding (molecular function, GO:0005515)
- gag (Gag polyprotein): enables, IPI with UniProtKB:Q8WUM4 PMID:18641129; enables, IPI with UniProtKB:Q8WUM4 PMID:17350572

Organism: Equine infectious anemia virus (CLONE 1369)
